Organism: Escherichia coli K-12
Source: Gene Ontology annotations
Aspect: molecular function
Evidence codes: IBA biological aspect of ancestor; IDA direct assay; IEA electronic annotation; IGI genetic interaction; IMP mutant phenotype; ISM sequence model; NAS non-traceable author statement; RCA reviewed computational analysis

Genes annotated directly (39):
- appB (cytochrome bd-II subunit 2): enables, IDA PMID:8626304; IBA
- appC (cytochrome bd-II subunit 1): enables, IDA PMID:8626304; IEA; IBA
- cybB (superoxide oxidase): enables, IDA PMID:29915379; IEA
- cydA (cytochrome bd-I subunit 1): enables, IDA PMID:6321507; IEA; IBA
- cydB (cytochrome bd-I subunit 2): enables, IDA PMID:6321507; IBA
- cyoA (cytochrome bo3 subunit 2): enables, IDA PMID:1850294; IDA PMID:6093862; IDA PMID:6308657; IDA PMID:7045115
- cyoB (cytochrome bo3 subunit 1): enables, IDA PMID:1850294; IDA PMID:6093862; IDA PMID:6308657; IDA PMID:7045115
- cyoC (cytochrome bo3 subunit 3): enables, IDA PMID:1850294; IDA PMID:6093862; IDA PMID:6308657; IDA PMID:7045115; 1 more
- cyoD (cytochrome bo3 subunit 4): enables, IDA PMID:1850294; IDA PMID:6093862; IDA PMID:6308657; IDA PMID:7045115
- dld (quinone-dependent D-lactate dehydrogenase): enables, IDA PMID:3013300; IDA PMID:7578233
- dmsA (dimethyl sulfoxide reductase subunit A): enables, IMP PMID:8125918; IBA
- fdnG (formate dehydrogenase N subunit alpha): enables, IDA PMID:11884747; IEA; IBA
- fdnH (formate dehydrogenase N subunit beta): enables, IDA PMID:11884747
- fdnI (formate dehydrogenase N subunit gamma): enables, IDA PMID:11884747; IEA
- fdx (reduced ferredoxin): enables, IDA PMID:23682711; IEA; IBA
- frdA (fumarate reductase flavoprotein subunit): enables, IDA PMID:11551223; IDA PMID:8499449; IBA; IEA
- frdB (fumarate reductase): enables, IDA PMID:11551223; IDA PMID:8499449; IEA; IBA
- glpD (aerobic glycerol 3-phosphate dehydrogenase): enables, IDA PMID:340460
- hyaA (hydrogenase 1 small subunit): enables, IDA PMID:22431599; IBA
- hyaB (hydrogenase 1 large subunit): enables, IDA PMID:22431599; IBA
- hydN: enables, IMP PMID:8661925
- kefF (regulator of KefC-mediated potassium transport and quinone oxidoreductase): enables, IMP PMID:17679694; IBA
- narG (nitrate reductase A subunit alpha): enables, IDA PMID:12910261; IDA PMID:15122898
- narH (nitrate reductase A subunit beta): enables, IDA PMID:1321049
- narI (nitrate reductase A subunit gamma): enables, IDA PMID:10504245; IDA PMID:12910261
- narY (nitrate reductase Z subunit beta): enables, ISM PMID:2233673
- norV (anaerobic nitric oxide reductase flavorubredoxin): enables, IDA PMID:17181540; IEA
- nrdH (glutaredoxin-like protein NrdH): enables, IDA PMID:9218434; IBA
- nrfB (periplasmic nitrite reductase penta-heme c-type cytochrome): enables, IDA PMID:15280383
- sdhA (succinate:quinone oxidoreductase, FAD binding protein): enables, IDA PMID:12788489; IGI with sdhB PMID:15543598; IEA
- sdhB (succinate:quinone oxidoreductase,): enables, IMP PMID:16864590; IEA
- sdhC (succinate:quinone oxidoreductase, membrane protein SdhC): enables, IDA PMID:12788489; IEA
- sdhD (succinate:quinone oxidoreductase, membrane protein SdhD): enables, IDA PMID:12788489; IBA
- torA (trimethylamine N-oxide reductase 1): enables, IDA PMID:11056172; IBA
- torC (cytochrome c menaquinol dehydrogenase TorC): enables, IDA PMID:11056172; IEA; IBA
- torY (cytochrome c quinol dehydrogenase TorY): enables, IMP PMID:11004177; IEA; IBA
- torZ (trimethylamine N-oxide reductase 2): enables, IBA; RCA PMID:11004177
- yfaE (ferredoxin-like diferric-tyrosyl radical cofactor maintenance protein YfaE): enables, IDA PMID:17880186
- ysaA: enables, IMP PMID:29942290

Genes annotated directly: enables, IEA (19):
rsxC, msrQ, grxA, yceJ, rsxB, dsbD, fdoI, azoR, dsbB, yodB, napA, fldA, ydhV, ccp, hyaC, rsxG, ydhU, hemG, fldB

Genes annotated directly: enables, IBA (6):
- bisC (biotin sulfoxide reductase)
- hybO (hydrogenase 2 small subunit)
- kefG (glutathione-regulated potassium-efflux system ancillary protein KefG)
- napC (periplasmic nitrate reductase cytochrome c protein)
- ynfE (putative selenate reductase YnfE)
- ynfF (putative selenate reductase YnfF)

Genes annotated directly: enables, IEA; IBA (7):
- fdoG (formate dehydrogenase O subunit alpha)
- fixA
- fixB
- ydiQ
- ydiR
- ygcQ (putative flavoprotein)
- ygcR (putative flavoprotein)

Complexes and other annotated entities (7):
- Cytochrome bd-I ubiquinol oxidase complex: enables, NAS PMID:23749980
- Formate dehydrogenase N complex: enables, NAS PMID:11884747
- Formate dehydrogenase Z complex: enables, NAS PMID:1504073
- Nitrate reductase A complex: enables, IDA PMID:25976528
- Plasma membrane fumarate reductase complex: enables, NAS PMID:11850430
- Respiratory chain complex II: enables, NAS PMID:12560550
- Trimethylamine-N-oxide reductase TorAC complex: enables, IDA PMID:11056172

Further genes annotated to more specific terms (20):
- hycC (hydrogenase 3 membrane subunit HycC)
- hycE (hydrogenase 3 large subunit)
- hycG (hydrogenase 3)
- hyfB (hydrogenase 4 component B)
- hyfD (hydrogenase 4 component D)
- hyfG (hydrogenase 4 catalytic subunit HyfG)
- hyfI (hydrogenase 4 catalytic subunit HyfI)
- ndh (NADH:quinone oxidoreductase II)
- nuoA (NADH:quinone oxidoreductase subunit A)
- nuoB (NADH:quinone oxidoreductase subunit B)
- nuoC (NADH:quinone oxidoreductase subunit CD)
- nuoE (NADH:quinone oxidoreductase subunit E)
- nuoF (NADH:quinone oxidoreductase subunit F)
- nuoG (NADH:quinone oxidoreductase subunit G)
- nuoH (NADH:quinone oxidoreductase subunit H)
- nuoJ (NADH:quinone oxidoreductase subunit J)
- nuoK (NADH:quinone oxidoreductase subunit K)
- nuoL (NADH:quinone oxidoreductase subunit L)
- nuoM (NADH:quinone oxidoreductase subunit M)
- nuoN (NADH:quinone oxidoreductase subunit N)

GO term: electron transfer activity
A molecular function representing the directed movement of electrons from one molecular entity to another, typically mediated by electron carriers or acceptors, resulting in the transfer of energy and/or the reduction-oxidation (redox) transformation of chemical species. This activity is fundamental to various biological processes, including cellular respiration and photosynthesis, as well as numerous enzymatic reactions involved in metabolic pathways.
Identifier: GO:0009055
Parent terms: is a molecular_function
Child terms with annotated genes: cytochrome-c oxidase activity (3); NADH dehydrogenase (ubiquinone) activity (20); cytochrome bo3 ubiquinol oxidase activity (6)
